type I pneumocyte differentiation
Gallus gallus, Gene Ontology annotations

The process in which a relatively unspecialized cell acquires specialized features of a type I pneumocyte. A type I pneumocyte is a flattened cell with greatly attenuated cytoplasm and a paucity of organelles.

Identifier: GO:0060509
Synonyms: membranous pneumocyte differentiation
Parent terms: is a lung epithelial cell differentiation
Aspect: biological process
Evidence codes: ISS sequence or structural similarity

Genes annotated directly (1):
- NFIB (nuclear factor I B): involved in, ISS
